Set: USH2A
Species: Homo sapiens
Database: Harmonizome dataset Pathway Commons Protein-Protein Interactions
Description: Usher syndrome 2A (autosomal recessive, mild). This gene encodes a protein that contains laminin EGF motifs, a pentaxin domain, and many fibronectin type III motifs. The protein is found in the basement membrane, and may be important in development and homeostasis of the inner ear and retina. Mutations within this gene have been associated with Usher syndrome type IIa and retinitis pigmentosa. Multiple transcript variants encoding different isoforms have been found for this gene. [provided by RefSeq, Dec 2008] (NCBI Entrez Gene Database, 7399)
Link: http://www.ncbi.nlm.nih.gov/gene/7399
Set type: interacting protein
Association: protein-protein associations from low-throughput or high-throughput protein-protein interaction data
Measurement: association by data aggregation

Genes (3):
COL4A3, KRT18, BRCA1
